# nuclear-transcribed mRNA catabolic process, deadenylation-dependent decay

Organism: Xenopus tropicalis
Source: Gene Ontology annotations
Aspect: biological process
Evidence codes: IBA biological aspect of ancestor; IEA electronic annotation; ISS sequence or structural similarity

A major pathway of degradation of nuclear-transcribed mRNAs that proceeds through a series of ordered steps that includes poly(A) tail shortening and that can regulate mRNA stability.

Genes annotated directly (4):
- dcps (decapping enzyme, scavenger): acts upstream of or within, IEA
- pan2 (poly(A) specific ribonuclease subunit PAN2): acts upstream of or within, IEA
- pan3 (poly(A) specific ribonuclease subunit PAN3): acts upstream of or within, IEA
- zfp36l2 (ZFP36 ring finger protein-like 2): acts upstream of or within, ISS

Genes annotated directly: involved in, IBA (4):
cnot1, cnot8, pabpn1l, rc3h1

Further genes annotated to more specific terms (16):
- cnot2 (CCR4-NOT transcription complex subunit 2)
- cnot3 (CCR4-NOT transcription complex subunit 3)
- cnot6l (CCR4-NOT transcription complex subunit 6-like)
- dcp1a (decapping mRNA 1A)
- dcp1b (decapping mRNA 1B)
- dcp2 (decapping mRNA 2)
- lsm1 (LSM1 homolog, mRNA degradation associated)
- parn (poly(A)-specific ribonuclease)
- patl1 (protein associated with topoisomerase II homolog 1)
- patl2 (protein associated with topoisomerase II homolog 2)
- samd4b (sterile alpha motif domain containing 4B)
- XB5726464 (provisional ortholog of ZFP36 ring finger protein like 1)
- zfp36 (ZFP36 ring finger protein)
- zfp36l1 (ZFP36 ring finger protein-like 1)
- zfp36l2l (ZFP36 ring finger protein like 2 like gene 1)
- zfp36l2l.2 (ZFP36 ring finger protein like 2 like gene 2)

Identifier: GO:0000288
Synonyms: deadenylation-dependent mRNA decay; mRNA breakdown, deadenylation-dependent decay; mRNA catabolic process, deadenylation-dependent; mRNA catabolic process, deadenylylation-dependent; mRNA catabolism, deadenylation-dependent; mRNA catabolism, deadenylylation-dependent
Parent terms: is a nuclear-transcribed mRNA catabolic process; is a mRNA destabilization
Child terms with annotated genes: nuclear-transcribed mRNA poly(A) tail shortening (13); deadenylation-dependent decapping of nuclear-transcribed mRNA (7)
